phosphatidylinositol-5-phosphate binding
Homo sapiens, Harmonizome dataset GO Molecular Function Annotations 2023

Interacting selectively and non-covalently with phosphatidylinositol-5-phosphate, a derivative of phosphatidylinositol in which the inositol ring is phosphorylated at the 5' position. (Gene Ontology, GO_0010314)

Link: http://amigo.geneontology.org/amigo/term/GO:0010314
Set type: molecular function
Association: gene-molecular function associations from curated gene annotations
Measurement: association by literature curation

Genes (17):
PLEKHF1, TOM1, SESTD1, PLA2G4E, OBSCN, LANCL2, PLCZ1, PLEKHA5, RUBCNL, WASHC2C, SAP30L, SNX3, SH3PXD2B, VEPH1, PHLDA3, PLA2G4A, JPH2
